Organism: Homo sapiens
Source: Enrichr library PFOCR Pathways 2023
Set type: genes read from a pathway figure of a published paper
Resource: https://pfocr.wikipathways.org/

Genes (11):
ALK CFTR EGFR GATA3 IGF1 KRAS MAK SMAD2 SMAD3 STAT6 TGFB1

Gene list: PMC7196551 F1
Study: PMC7196551
